GO term: UDP phosphatase activity
Species: Arabidopsis thaliana
Database: Gene Ontology annotations
Description: Catalysis of the reaction: UDP + H2O = UMP + phosphate.
Identifier: GO:0045134
Synonyms: UDP phosphohydrolase activity; uridine-diphosphatase activity
Parent terms: is a nucleoside diphosphate phosphatase activity
Aspect: molecular function
Evidence codes: IDA direct assay

Genes annotated directly (1):
- APY1 (apyrase 1): enables, IDA PMID:22849572
